# inborn

Organism: Homo sapiens
Source: Harmonizome dataset GeneRIF Biological Term Annotations
Set type: biological term
Association: gene-biological term associations from literature-supported statements describing functions of genes
Measurement: association by literature curation

Genes (17):
ACADVL ADSL CBS DHFR GCK GGT1 HSD17B7 MAT1A MAT2A MMAB MTHFR OGG1 PDXK PGM3 RPIA SLC22A4 SLC27A5
